chemical compound accumulation: increased (N-desmethylclozapine)
Saccharomyces cerevisiae S288C, Saccharomyces Genome Database phenotype annotations

Parent terms: is a chemical compound accumulation: increased

Genes whose perturbation gives this phenotype (1):
- MDL1 (ATP-binding cassette permease MDL1): overexpression, classical genetics, 2-fold increase in the uptake of radiolabeled N-desmethylclozapine after 15 min. PMID:39065789
